regulation of superoxide anion generation
Canis lupus familiaris, Gene Ontology annotations

Any process that modulates the frequency, rate or extent of enzymatic generation of superoxide by a cell.

Identifier: GO:0032928
Synonyms: regulation of superoxide release
Parent terms: is a regulation of superoxide metabolic process
Regulates: regulates superoxide anion generation
Child terms with annotated genes: positive regulation of superoxide anion generation (6)
Aspect: biological process
Evidence codes: IEA electronic annotation

Genes annotated directly (1):
- SYK (spleen associated tyrosine kinase): involved in, IEA

Further genes annotated to more specific terms (5):
- CRP (C-reactive protein)
- F2RL1 (F2R like trypsin receptor 1)
- ITGAM (integrin subunit alpha M)
- PRKCD (protein kinase C delta)
- TGFB1 (transforming growth factor beta 1)
